ER to Golgi vesicle-mediated transport (GO:0006888)
Saccharomyces cerevisiae, YeastEnrichr library GO Biological Process 2018

Set type: genes annotated to a Gene Ontology biological process

Genes (66):
EMP46, SED5, BET4, SLY41, RET2, TRS85, AGE1, ERP6, SVP26, SLY1, ERV41, ERV29, GEA1, ERP2, PHO86, ERV14, RUD3, ERV15, YIP1, COG2, ERP3, ERP5, GYL1, GTS1, GLO3,
EMP47, SEC13, BET3, YKT6, ERV25, YET1, USO1, TRS31, TRX1, ERP1, RER2, GEA2, YPT11, GCS1, BET5, BST1, SAR1, YIP3, VTI1, UIP5, GYP8, ERV46, YET3, GOT1, TED1,
CDC1, AGE2, COG3, ARF1, TRS33, SMY2, CHS7, NEL1, TRX2, ERP4, YOS1, BET2, YET2, ERD2, GRH1, GYP5
